Set: BIOCARTA_HBX_PATHWAY
Species: Homo sapiens
Database: MSigDB 2026.2.Hs, BioCarta pathways
Description: Calcium Signaling by HBx of Hepatitis B virus

Members (7):
SOS1 CREB1 SHC1 HRAS LAMTOR5 GRB2 PTK2B
